ceramide phosphoethanolamine synthase activity
Bos taurus, Gene Ontology annotations

Catalysis of the reaction: an N-acyl-sphingoid base + CDP-ethanolamine = an N-acyl-sphingoid 1-phosphoethanolamine + CMP + H+.

Identifier: GO:0002950
Parent terms: is a phosphotransferase activity, for other substituted phosphate groups
Aspect: molecular function
Evidence codes: IBA biological aspect of ancestor; IEA electronic annotation

Genes annotated directly (3):
- SAMD8 (sterile alpha motif domain containing 8): enables, IEA
- SGMS1 (sphingomyelin synthase 1): enables, IEA
- SGMS2 (sphingomyelin synthase 2): enables, IBA; IEA
